# PMC6372765 F1

Organism: Homo sapiens
Source: Enrichr library PFOCR Pathways 2023
Set type: genes read from a pathway figure of a published paper
Resource: https://pfocr.wikipathways.org/

Genes (10):
- FBXO40 (F-box protein 40)
- GDF11 (growth differentiation factor 11)
- GSK3B (glycogen synthase kinase 3 beta)
- IGF1 (insulin like growth factor 1)
- IGF1R (insulin like growth factor 1 receptor)
- IRS1 (insulin receptor substrate 1)
- MTOR (mechanistic target of rapamycin kinase)
- PDK1 (pyruvate dehydrogenase kinase 1)
- SMAD2 (SMAD family member 2)
- SMAD3 (SMAD family member 3)

Study: PMC6372765
